microRNA set: GO0007275 multicellular organismal development
Species: Homo sapiens
Database: miEAA, miRWalk GO mature

microRNAs (199):
hsa-let-7a-5p hsa-let-7b hsa-let-7b-5p hsa-let-7c hsa-let-7c-5p hsa-let-7d-5p hsa-let-7e hsa-let-7e-5p hsa-let-7f-5p hsa-let-7g hsa-let-7g-5p hsa-miR-1-3p hsa-miR-100-5p hsa-miR-101-3p hsa-miR-103a-3p hsa-miR-106a-5p hsa-miR-106b-3p hsa-miR-106b-5p hsa-miR-107 hsa-miR-10a-5p hsa-miR-10b-5p hsa-miR-122-5p hsa-miR-1226-3p hsa-miR-1227-3p hsa-miR-1229-3p
hsa-miR-124-3p hsa-miR-125a-5p hsa-miR-125b-5p hsa-miR-126-3p hsa-miR-1260a hsa-miR-1260b hsa-miR-128-3p hsa-miR-1285-3p hsa-miR-1301-3p hsa-miR-1303 hsa-miR-130a-3p hsa-miR-130b-3p hsa-miR-130b-5p hsa-miR-132-3p hsa-miR-133a-3p hsa-miR-133b hsa-miR-137-3p hsa-miR-138-5p hsa-miR-141-3p hsa-miR-145-5p hsa-miR-146a-3p hsa-miR-146a-5p hsa-miR-148a-3p hsa-miR-148b-3p hsa-miR-148b-5p
hsa-miR-149-5p hsa-miR-150-5p hsa-miR-151a-3p hsa-miR-153-3p hsa-miR-155-5p hsa-miR-15a-5p hsa-miR-15b-5p hsa-miR-16-5p hsa-miR-17-3p hsa-miR-17-5p hsa-miR-181a-5p hsa-miR-181b-5p hsa-miR-181c-5p hsa-miR-182-5p hsa-miR-183-5p hsa-miR-185-5p hsa-miR-186-5p hsa-miR-18a-3p hsa-miR-18a-5p hsa-miR-18b-5p hsa-miR-191-5p hsa-miR-192-5p hsa-miR-193a-3p hsa-miR-193b-3p hsa-miR-196a-5p
hsa-miR-196b-5p hsa-miR-199a-5p hsa-miR-19a-3p hsa-miR-19b-3p hsa-miR-200b-3p hsa-miR-200c-3p hsa-miR-204-5p hsa-miR-20a-5p hsa-miR-21-5p hsa-miR-210-3p hsa-miR-214-3p hsa-miR-215-5p hsa-miR-218-5p hsa-miR-22-3p hsa-miR-221-3p hsa-miR-222-3p hsa-miR-223-3p hsa-miR-224-5p hsa-miR-23a-3p hsa-miR-23b-3p hsa-miR-24-3p hsa-miR-25-3p hsa-miR-26a-5p hsa-miR-26b-5p hsa-miR-27a-3p
hsa-miR-27b-3p hsa-miR-296-3p hsa-miR-29a-3p hsa-miR-29b-2-5p hsa-miR-29b-3p hsa-miR-29c-3p hsa-miR-301a-3p hsa-miR-302a-3p hsa-miR-302d-3p hsa-miR-30a-3p hsa-miR-30a-5p hsa-miR-30b-5p hsa-miR-30d-5p hsa-miR-30e-3p hsa-mir-31 hsa-miR-31-5p hsa-miR-3176 hsa-miR-32-5p hsa-miR-320a-3p hsa-miR-320b hsa-miR-320c hsa-miR-324-3p hsa-miR-324-5p hsa-miR-326 hsa-miR-330-3p
hsa-miR-330-5p hsa-miR-331-3p hsa-miR-335-5p hsa-miR-33a-5p hsa-miR-340-5p hsa-miR-342-3p hsa-miR-342-5p hsa-miR-346 hsa-miR-34a-5p hsa-miR-34b-3p hsa-miR-34c-5p hsa-miR-365a-3p hsa-miR-3679-3p hsa-miR-370-3p hsa-miR-373-3p hsa-miR-375-3p hsa-miR-378a-3p hsa-miR-378a-5p hsa-miR-380-5p hsa-miR-421 hsa-miR-423-3p hsa-miR-423-5p hsa-miR-424-5p hsa-miR-429 hsa-miR-454-3p
hsa-miR-455-3p hsa-miR-455-5p hsa-miR-483-3p hsa-miR-484 hsa-miR-485-5p hsa-miR-500a-5p hsa-miR-504-5p hsa-miR-505-5p hsa-miR-510-5p hsa-miR-512-5p hsa-miR-518a-5p hsa-miR-519a-3p hsa-miR-519b-3p hsa-miR-519c-3p hsa-miR-520h hsa-miR-524-5p hsa-miR-582-5p hsa-miR-598-3p hsa-miR-605-5p hsa-miR-608 hsa-miR-612 hsa-miR-615-3p hsa-miR-615-5p hsa-miR-652-3p hsa-miR-657
hsa-miR-661 hsa-miR-671-5p hsa-miR-7-5p hsa-miR-744-5p hsa-miR-760 hsa-miR-769-3p hsa-miR-769-5p hsa-miR-876-3p hsa-miR-877-3p hsa-miR-877-5p hsa-miR-892b hsa-miR-9-5p hsa-miR-92a-3p hsa-miR-92b-3p hsa-miR-93-3p hsa-miR-93-5p hsa-miR-935 hsa-miR-940 hsa-miR-941 hsa-miR-96-5p hsa-miR-98-5p hsa-miR-99a-5p hsa-miR-99b-3p hsa-miR-99b-5p
